Organism: Drosophila melanogaster
Source: Alliance of Genome Resources curated wild-type expression

Genes expressed here (15):
- Dok (Downstream of kinase): (embryonic stage 10, RNA in situ) PMID:16339186; (early extended germ band stage, immunohistochemistry) PMID:16339186; 10 more
- Kr (Kruppel): (embryonic stage 12, immunohistochemistry) PMID:2114978; (embryonic stage 9, immunohistochemistry) PMID:2114978; 2 more
- Btk (Bruton tyrosine kinase): (embryonic stage 12, RNA in situ) PMID:2129225
- bib (big brain): (embryonic stage 7, immunohistochemistry) PMID:9367444
- aPKC (atypical protein kinase C): (embryonic stage 7, RNA in situ) PMID:10995441; (embryonic stage 6, RNA in situ) PMID:10995441; 1 more
- Ilk (Integrin linked kinase): (embryonic stage 11, RNA in situ) PMID:11238456
- CG3036 (uncharacterized protein): (embryonic stage 9, RNA in situ) PMID:18255354
- Sema5c (Semaphorin 5c): (embryonic stage 12, RNA in situ) PMID:11458392
- tok (tolkin): (embryonic stage, northern) PMID:7813777
- Ubc7 (Ubiquitin conjugating enzyme 7): (embryonic stage 10, RNA in situ) PMID:10880487
- fkh (fork head): (embryonic stage 11, immunohistochemistry) PMID:1969795; (embryonic stage 12, immunohistochemistry) PMID:1969795
- MFS14 (Major Facilitator Superfamily Transporter 14): (embryonic stage 8, RNA in situ) PMID:18255354; (embryonic stage 6, RNA in situ) PMID:18255354; 2 more
- kay (kayak): (embryonic stage 10, RNA in situ) PMID:12701108; (embryonic stage 11, RNA in situ) PMID:12701108
- RtGEF (Rho-type guanine nucleotide exchange factor): (embryonic stage 7, RNA in situ) PMID:9073073; (embryonic stage 6, RNA in situ) PMID:9073073; 2 more
- amd (alpha methyl dopa-resistant): (embryonic stage 8, RNA in situ) PMID:7729591

Further genes annotated to more specific terms (79):
ab, ase, bab2, beat-IIa, bora, btsz, CG10479, CG11696, CG16959, CG32269, CG32270, CG4476, CG4914, CG8654, Cph, croc, dmrt99B, Dr, drl, dysf, E(spl)m4-BFM, E(spl)m5-HLH, E(spl)m7-HLH, E(spl)m8-HLH, E(spl)mdelta-HLH,
E(spl)mgamma-HLH, Egfr, eya, Fer1, Fmo-2, fz3, gcl, Gfrl, GlcAT-I, Gsc, GstD1, kn, kni, knrl, kon, l(1)sc, lin-28, Lint-O, lqfR, mav, mey, mib2, Mnt, neo, neur,
nuf, nyo, Ocho, phu, phyl, Poxm, Prdm13, pxb, rau, Ret, retn, rt, Sarm, sc, Sdc, shg, sick, so, Syp, tal-1A, tal-2A, tal-3A, tal-AA, Taldo, Traf4,
trbl, tup, tw, wg

Structure: stomodeal invagination
Infolding of the anteroventral embryo that arises during stage 10 (Campos-Ortega and Hartenstein, 1997). Its formation begins when cells surrounding the stomodeal anlage, which consists of a plate of tall cylindrical cells just prior to invagination, divide synchronously (Campos-Ortega and Hartenstein, 1997). The invaginated cells divide immediately afterwards, forming a monolayered epithelium (Campos-Ortega and Hartenstein, 1997). It is initially oriented perpendicular to the horizontal plane, but progressively bends towards the ventral plane (Campos-Ortega and Hartenstein, 1997). It grows caudally by cell divisions and incorporation of neighboring ectodermal cells (Campos-Ortega and Hartenstein, 1997).
Identifier: FBbt:00005326
Parent terms: is a multicellular structure; part of extended germ band embryo
Child terms with annotated genes: early stomodeal invagination (82); late stomodeal invagination (18)
